# MP_DECREASED_CD11B_HIGH_DENDRITIC_CELL_NUMBER

Organism: Mus musculus
Source: MSigDB 2026.2.Mm, Mammalian Phenotype Ontology

reduction in the number of dendritic cells expressing high levels of CD11b which usually depend on Irf4 for their development

Members (9):
Bach2, Ccr2, Ccr7, Duoxa2, Flt3l, Itgam, Nub1, Pclaf, Stk4

Exact source: MP:0013649
